Organism: Homo sapiens
Source: miEAA, NPInter precursor

microRNAs (2):
- hsa-mir-1296
- hsa-mir-99b

microRNA set: HK1
